increased succinate dehydrogenase (ubiquinone) activity
Schizosaccharomyces pombe, PomBase single-locus phenotype annotations

A molecular function phenotype in which the observed rate of succinate dehydrogenase (ubiquinone) activity is increased.

Identifier: FYPO:0004131
Parent terms: is a abnormal succinate dehydrogenase (ubiquinone) activity

Genes whose perturbation gives this phenotype (2):
- grx2 (glutaredoxin Grx2): grx2delta (deletion, Enzyme assay data) PMID:20085751
- fxn1 (frataxin): fxn1+ (wild_type, Overexpression, Enzyme assay data) PMID:24997422
